Set: HCC2218 BREAST TenPx21
Species: Homo sapiens
Database: Enrichr library CCLE Proteomics 2020
Set type: proteins with high abundance in a cell line or tissue by mass spectrometry
Resource: https://portals.broadinstitute.org/ccle

Genes (996):
SP7, SEC24D, FNBP1L, OVOL2, MRPL22, CSGALNACT2, HMGCS2, BLTP2, ELP3, CAND2, NTPCR, ACOX3, SKIC3, JPT1, PPP3CC, NRBP2, PLEKHN1, RAB4A, AP1S1, HIP1R, TECPR2, MUC5B, ETFDH, MMAA, CYP2J2,
PEX11A, ICA1, LARP1, PFKL, TOMM40L, RELCH, CCDC15, RETREG3, YKT6, KLRG2, LFNG, OTUD7A, ECE2, AZGP1, NUDCD1, ARFGAP2, EFCAB14, TSEN54, ATG2A, TMEM94, SDR39U1, AP3B1, DIPK1B, MARK3, SRP68,
TARS2, BZW2, TMED3, JMJD4, NME1, GDPD3, CCDC6, GNPDA1, CPNE3, CLIC3, SLC25A10, ITFG2, ACACB, MAP3K4, PPM1D, EML2, NUCB2, CPTP, SPEG, ACSF2, SRP72, OSBPL5, AP1M2, MSTO1, SLC2A8,
FAM114A2, EPRS1, MMRN1, PLK2, GRK6, ARHGAP35, MRPL51, PIGQ, BAG1, TTC9, SLC25A44, FHIP2B, TP53RK, SULT2B1, COG7, PPP1R13L, SFXN2, VIPAS39, HIF1AN, YWHAB, PRDX6, DCN, VPS26A, ACBD3, SLC35A2,
SLC25A22, CAB39L, TFG, RMDN1, GEMIN5, TCAF1, LIAT1, PHAF1, ARPC1A, TMEM186, COPZ1, GSDME, MIA3, SMAD1, UVRAG, IPO4, RAP1GDS1, TBC1D9, CANX, BZW1, PRKCH, C2orf72, MOB2, GPR107, SLC30A7,
VPS33A, MPO, EPN3, ELP2, PUDP, ABCA13, TTC39A, SCCPDH, GGCT, HSPA14, TNRC6C, SFXN4, RFTN1, RARS1, OSBP, ABHD13, HAGHL, YTHDF3, APEH, NAT9, MVD, EXOC7, CRACD, SEC24B, SLC30A5,
TM9SF4, DGKD, S100A13, ASB6, WDR45, EPB41L5, UCKL1, GALNT7, PARP1, NT5C, KAT7, PAXX, CHRNE, RAB15, CCNB3, RUSF1, YTHDC2, SDC1, ELP6, GFOD1, PLEKHF2, CNTLN, SLC25A18, RIC1, ARHGAP1,
SYT7, ARRB2, AR, ZMYM5, AKT1, KDM5C, COG3, MACROD2, KIF1C, ATP8B1, SFXN1, KIF5A, ATG12, TRIM6-TRIM34, RALGAPB, FZR1, DCLRE1C, DYM, BSN, MT-CO2, CGREF1, WIPI1, FAM185A, ADPRS, PHKB,
TUBGCP4, UPF2, EML5, DEGS1, TMEM135, NDUFA7, COG1, ADCY5, CDR2, CEACAM6, SHARPIN, ELMO3, GFUS, KATNIP, ERCC3, PBDC1, TRAPPC11, EFHD1, YIF1A, GOLPH3, TMEM131L, NME3, MRPS7, MDH1, DNAJA3,
GMPPB, FARSA, SEC23IP, RNF135, PMM2, USP32, SLC45A2, CRTC2, FBXO22, SKOR1, IDE, GIT1, TBC1D9B, GPD1L, SLC25A30, COG5, GLUD2, EPHX2, INPP5A, WDR37, ASCC1, MPC2, ADH7, RABGGTA, RRM2B,
USP47, PRLR, GGA3, EGLN1, TRPS1, RECQL5, ALDH18A1, TMEM134, MRPL27, PTPN18, RTCA, ZNF813, TMEM54, TEX264, ERBB2, CITED2, ATE1, TBC1D22A, ZC3H3, SLC2A13, OTUD7B, SCAMP3, HEATR6, PPP1R14B, S100P,
NUDT9, XPNPEP1, DOP1B, GSTCD, ARMH3, AVL9, SEPHS2, METTL26, HARS2, CAPN7, HSPA4, BCAR3, C2CD2L, NUDT6, ARFGEF1, CA3, ATP2A3, SGMS1, RUFY1, CAST, RDH16, AKT2, STX16, METTL13, LURAP1L,
VPS13B, ATG9A, ERGIC1, VARS1, PPP1R37, PDZRN3, TMEM68, SLC12A2, TSNAX, SLC2A10, SCARA3, CTPS2, SRP54, EZR, ENSA, MYO18B, PREX2, SLC38A12, TC2N, LARS1, MAN1C1, ZNF652, RAB8A, C1orf21, CSNK1G3,
EXOC6, FASN, RABGGTB, MYO5C, TCEANC2, GOLM1, SLC35A1, S100A16, DNM2, VPS18, UCK1, ARL5B, CSNK1D, ATP6V1C2, CNIH4, LRBA, UNC45A, DENND1A, AP3M1, DPH2, TMEM65, ASCC3, SCLY, ANKRD40, AGO2,
PRKAA1, NLE1, CTSO, GOLPH3L, POMGNT1, BRIP1, IRF3, SOWAHB, CSAD, RRM1, UNC13B, PTPN11, AP3M2, MINDY3, RUSC1, UQCC3, PITPNM1, COG4, MTR, NARS1, GLMN, RPL37, VMP1, FN3K, SMYD3,
TXLNG, SMPD2, PXYLP1, SMG8, HECTD4, CAMKMT, PRG4, THEM6, VPS16, FLT1, STARD3, RPL38, TRAPPC10, CLEC16A, PDSS1, PPP1R9B, HOXC4, KIFAP3, RPL26L1, RGPD2, ZNFX1, ABCA3, TIMM8B, UBR2, HARS1,
SMYD5, PRRC1, NPDC1, ARF3, TM9SF2, ZBTB24, PRR15L, POLR3A, CYP1B1, MCF2L, NAA25, PDXDC1, MVB12B, ARFGAP1, TMEM161A, SLC25A46, SYCE1, TMEM70, ACSL1, PYCR1, PMP2, CPLANE1, AP3D1, NME2, ABRAXAS2,
TBCC, GLTP, PEX11B, MOS, B4GALNT2, CERS2, GUK1, TUFT1, LIMK2, COPG1, PRKAB2, TMEM165, COQ8A, EPM2A, CLMN, RIGI, CASP6, IMPACT, TRAPPC5, PSCA, MAGED1, RAB3GAP2, VARS2, SLC35A3, WDR73,
ST6GAL1, PADI2, AFF3, ATP10A, COPB2, TRNT1, SAR1A, VCPIP1, ARHGAP8, GPR108, TRAP1, HEBP1, TSPAN31, RGS3, PIP4K2C, PITPNC1, SIRT3, ZFYVE19, TMEM205, OSBPL2, VPS26B, ALAD, MGP, VAMP4, RPS15,
BTF3L4, CLN3, GDPD1, C8orf33, TCEAL3, MRPL21, ATG7, UBE2Q1, GRAMD4, RABL6, TSC22D3, IGFN1, UEVLD, BLOC1S6, TM7SF2, CSNK1A1, C1orf198, UQCC4, YIPF3, NANS, PACSIN1, GTPBP6, C11orf52, MOCS3, MMP16,
CMTM4, MT-ND1, PDK2, TANGO2, PSTPIP2, MAPK10, GGPS1, FDPS, TMEM115, SHOC2, FAM110A, LMO4, SERPINA2, TOM1, BKGD, IARS2, SBF1, HMGB3, TMED2, PDSS2, SMOX, C9orf72, CCDC175, SCMH1, BPNT2,
UBE2Z, EIF2B2, GGA1, PREX1, IBA57, ITPRIPL2, LYPLAL1, DDX6, ZNF217, ELAPOR1, ZNF189, VPS45, LLGL2, ZNF394, MAN2A2, DNPEP, STK38, USP3, ALG14, RABAC1, MTMR12, VPS37C, PRMT3, COPE, RGS17,
PPP2R5D, TRAPPC2, SELENBP1, KBTBD8, ADCK5, TDRD1, MAPT, ABCB10, BRF1, PGP, EFR3B, PDXK, CDC42BPA, DHDDS, NAA20, FLAD1, CYC1, OXR1, AMDHD2, VPS11, MRPL15, PRDX2, SPATA13, USO1, TMEM63A,
EDARADD, MRPL3, PPIP5K2, LDAF1, TXLNB, TSG101, SLC52A2, RPS25, DHX32, PPCS, PICK1, BCAS3, RTTN, HEMK2, SQLE, PGGHG, MAPK9, YIPF6, ARLN, CCDC47, BROX, AP3S1, MIF, KYAT3, VPS33B,
CYB561, REEP5, THUMPD1, MIF4GD, ARL15, TOMM70, ARCN1, GRP, ANGPTL4, PGM3, TNPO2, CPN1, TMPRSS2, ARFIP1, MPI, ACKR3, BOLA2, PRXL2B, MTRES1, PET100, MT-CYB, C12orf57, GCN1, MRPL47, BPIFB2,
MARK2, FAM184B, VAMP8, TRAPPC9, SARS1, CYB5R1, TMEM143, ATP6V0A4, CHKB, SERINC5, TCAF2, TDP1, NDST1, SDSL, C19orf53, RASAL1, ABHD14B, KLHL8, TECPR1, FRY, SEL1L, PAQR3, PMVK, MTO1, BIRC6,
CNOT10, SIDT2, CUTC, COG8, COPA, RBIS, MRPL16, RPS6KB1, HSP90AA1, VMA12, ANOS1, BICDL1, SLC25A19, PHB2, DCAF8, PHKA1, PEX12, FBXW9, OPLAH, ARMCX5, GDE1, SCO2, RPS10P5, GET4, CEP20,
KLC3, RAB27B, ABCB8, FAM8A1, CEL, LCMT1, ARL1, PTRH2, AP1B1, ZNF397, ULK1, JMY, MGAT4A, ACADSB, SMG5, C8orf76, SACK1G, KCNH7, SLC46A1, RAB3C, ARFIP2, ENOPH1, DHRSX, CLU, PMM1,
BBS9, ETF1, MTMR1, PIGA, CRIP1, SEC31A, PTPRN2, SAR1B, TMEM167A, RAP2C, APEX2, TAOK1, COMT, UNC13C, IFT20, CYP1A1, BCAS1, CRABP2, CPNE7, MPLKIP, ASPNAT, LYSMD1, UNG, HERC1, TBCD,
GLT8D1, SETD3, ALDH4A1, HEBP2, POLR3B, ATOX1, ACTL6B, EEF2K, RAB3D, CASKIN2, ZDHHC8, KCNH1, CASKIN1, MYO6, TMEM167B, TRAPPC14, PI4KB, TMEM141, N4BP3, RSAD1, TBCE, EIF2B4, ST3GAL1, SLC27A4, GMPPA,
SACK1D, SEC16A, USP9Y, FAM219B, CPT1A, CRTC3, CTU1, KLK8, LMAN2, COASY, SYNGR2, SIRT2, MAPKAPK5, DNPH1, ASL, UAP1L1, VSIG10L, VPS25, PGM2, PPFIA3, DTNBP1, EXOC1, ASPM, SLC35D1, ZW10,
URM1, PRKACA, XPNPEP3, SRP14, BPNT1, ALG9, CALCOCO2, ERBB4, GALT, IRX3, ABCF1, PCTP, ARHGEF5, MUC5AC, STARD10, ALDOA, CDH12, DCLRE1A, KLC1, SNAP47, KIAA0513, LIPG, MAGI3, TMEM184A, CADPS2,
CRAT, MTPAP, PXMP4, RTKN, COX4I1, ARAF, KIF5B, SUMO2, RALGAPA2, LTA4H, HACD3, SORD, EXOC4, FDXR, ASCC2, SLC17A5, COX7A2, S100A11, AKTIP, ZKSCAN1, GMIP, SERPINA1, TMEM87A, CDR2L, GPCPD1,
SEC23B, TARS3, MFAP3L, FAM174A, SCAMP1, PNKD, PEF1, PDPK1, PPP5C, RHOT2, LRATD1, MT-CO1, TUBA8, GNPNAT1, SLC37A1, LTAP1, SMIM7, CGA, ADSS2, UBLCP1, MANBA, GCH1, EPHB4, CHMP2B, COG2,
DCPH1, PSMD5, NMRAL1, RAB2A, ATP8A1, DNAJC2, POLI, RGL2, LMCD1, RAB1C, EIF4E, SLC39A11, BLVRB, PRR15, RNPEP, TRIM25, CCDC57, IER3IP1, SKIC2, DHRS13, TPCN1, HOXB13, GOLGA5, BET1L, ATP5MC2,
PRODH, THUMPD3, MAPKAPK2, OTOA, ADI1, PPIP5K1, NDUFA6, LGR4, GREM1, QSOX1, MLPH, HOOK2, TMEM97, NBEAL2, COPG2, ABCE1, PPP2R3A, SH3GLB2, ARFGEF2, PTEN, AP1G2, PDAP1, HACL2, GFOD2, MROH1,
CDIN1, PTPA, EPS8L1, CLCA2, SEC24A, SZT2, ACSL6, RPS6KB2, DPP3, COQ10B, ATP7B, TBC1D17, GRB2, RC3H1, GSTP1, KDM7A, CDC37L1, HID1, RIPK2, RINT1, ARHGAP26, SPATA20, SLC33A2, CAPN1, CACNA1F,
DCXR, DPH1, GDI2, BSDC1, SIAE, SHROOM1, RABEP1, DLX3, PITPNB, REPIN1, VAV3, PPP2R5A, CCDC90B, MCUB, EME1, MAP2K7, LRRC59, MGST3, ISG20L2, SCYL1, LRRC14, GRB7, ZFP3, PPFIBP2, METTL2A,
LYPLA1, BNIP1, UQCRC2, CDC42BPG, SGSM3, SEC24C, GPRC5C, WWC3, SYAP1, PIGO, TRPM4, SEC11C, SRD5A3, NHERF1, COPB1, TMEM62, TRMT10A, OSCP1, PEX13, STK38L, GGACT, ANO10, AGR2, SCAMP4, CDC37,
PGAP3, RAB40C, CASD1, MIEN1, ISOC1, ALDOB, MTM1, MYO5B, C4BPA, CTNND2, GCNT1, DMXL1, MON2, EEF1A1P5, TMED9, AP4E1, IDI1, ALG6, BCDIN3D, CYBC1, ADIPOR1
